# activin receptor activity, type I

Organism: Rattus norvegicus
Source: Gene Ontology annotations
Aspect: molecular function
Evidence codes: IBA biological aspect of ancestor; IDA direct assay; IEA electronic annotation; ISO sequence orthology; TAS traceable author statement

Combining with activin-bound type II activin receptor to initiate a change in cell activity; upon binding, acts as a downstream transducer of activin signals.

Genes annotated directly (7):
- Acvr1 (activin A receptor type 1): contributes to, ISO | enables, IDA PMID:8248234; IEA; ISO
- Acvr1b (activin A receptor type 1B): enables, TAS PMID:12770730; IBA; ISO
- Acvr1c (activin A receptor type 1C): enables, IDA PMID:8875430; IBA; ISO
- Acvr2a (activin A receptor type 2A): enables, ISO
- Acvrl1 (activin A receptor like type 1): enables, ISO
- Tgfbr1 (transforming growth factor, beta receptor 1): enables, IBA
- Tgfbr2 (transforming growth factor, beta receptor 2): enables, IBA

Identifier: GO:0016361
Synonyms: type I activin receptor activity
Parent terms: is a activin receptor activity
